slow-twitch skeletal muscle fiber contraction
Macaca mulatta, Gene Ontology annotations

A process in which force is generated within slow-twitch skeletal muscle tissue, resulting in a change in muscle geometry. Force generation involves a chemo-mechanical energy conversion step that is carried out by the actin/myosin complex activity, which generates force through ATP hydrolysis. The slow-twitch skeletal muscle is characterized by slow time parameters, low force development and resistance to fatigue.

Identifier: GO:0031444
Synonyms: slow-twitch skeletal muscle fibre contraction
Parent terms: is a twitch skeletal muscle contraction
Aspect: biological process
Evidence codes: IBA biological aspect of ancestor

Genes annotated directly (1):
- TNNT1 (troponin T1, slow skeletal type): involved in, IBA
